regulation of mitotic centrosome separation
Homo sapiens, Harmonizome dataset GO Biological Process Annotations 2025

Any process that modulates the frequency, rate or extent of the separation of duplicated centrosome components at the beginning of mitosis. (Gene Ontology, GO_0046602)

Link: http://amigo.geneontology.org/amigo/term/GO:0046602
Set type: biological process
Association: gene-biological process associations from curated gene annotations
Measurement: association by literature curation

Genes (9):
- NSFL1C (NSFL1 cofactor)
- CHEK1 (checkpoint kinase 1)
- MAP9 (microtubule associated protein 9)
- CEP85 (centrosomal protein 85)
- KIF25 (kinesin family member 25)
- NEK2 (NIMA related kinase 2)
- KIF11 (kinesin family member 11)
- UBXN2B (UBX domain protein 2B)
- RANBP1 (RAN binding protein 1)
